Organism: Homo sapiens
Source: Harmonizome dataset GO Biological Process Annotations 2025
Set type: biological process
Association: gene-biological process associations from curated gene annotations
Measurement: association by literature curation

Genes (25):
- ABCA2 (ATP binding cassette subfamily A member 2)
- ABCG1 (ATP binding cassette subfamily G member 1)
- ACADL (acyl-CoA dehydrogenase long chain)
- ACADVL (acyl-CoA dehydrogenase very long chain)
- APOA1 (apolipoprotein A1)
- APOE (apolipoprotein E)
- AQP8 (aquaporin 8)
- ARV1 (ARV1 fatty acid homeostasis modulator)
- CES1 (carboxylesterase 1)
- DGKQ (diacylglycerol kinase theta)
- EPHX2 (epoxide hydrolase 2)
- ERLIN1 (ER lipid raft associated 1)
- ERLIN2 (ER lipid raft associated 2)
- FMO5 (flavin containing dimethylaniline monoxygenase 5)
- GNB3 (G protein subunit beta 3)
- GPR146 (G protein-coupled receptor 146)
- LDLRAP1 (low density lipoprotein receptor adaptor protein 1)
- LPCAT3 (lysophosphatidylcholine acyltransferase 3)
- MBTPS1 (membrane bound transcription factor peptidase, site 1)
- MBTPS2 (membrane bound transcription factor peptidase, site 2)
- NR1H4 (nuclear receptor subfamily 1 group H member 4)
- SCAP (SREBF chaperone)
- SEC14L2 (SEC14 like lipid binding 2)
- STARD4 (StAR related lipid transfer domain containing 4)
- TTC39B (tetratricopeptide repeat domain 39B)

Gene set: regulation of cholesterol metabolic process
Any process that modulates the rate, frequency, or extent of cholesterol metabolism, the chemical reactions and pathways involving cholesterol, cholest-5-en-3 beta-ol, the principal sterol of vertebrates and the precursor of many steroids, including bile acids and steroid hormones. (Gene Ontology, GO_0090181)
Link: http://amigo.geneontology.org/amigo/term/GO:0090181
